# TAPBPL

Organism: Homo sapiens
Source: Harmonizome dataset Pathway Commons Protein-Protein Interactions
Set type: interacting protein
Association: protein-protein associations from low-throughput or high-throughput protein-protein interaction data
Measurement: association by data aggregation

TAP binding protein-like. Tapasin, or TAPBP (MIM 601962), is a member of the variable-constant Ig superfamily that links major histocompatibility complex (MHC) class I molecules to the transporter associated with antigen processing (TAP; see MIM 170260) in the endoplasmic reticulum (ER). The TAPBP gene is located near the MHC complex on chromosome 6p21.3. TAPBPL is a member of the Ig superfamily that is localized on chromosome 12p13.3, a region somewhat paralogous to the MHC.[supplied by OMIM, Mar 2008] (NCBI Entrez Gene Database, 55080)

Genes (2):
- UBC (ubiquitin C)
- HNF4A (hepatocyte nuclear factor 4 alpha)

Link: http://www.ncbi.nlm.nih.gov/gene/55080
